Gene set: type i terminal bouton
Species: Homo sapiens
Database: Harmonizome dataset COMPARTMENTS Text-mining Protein Localization Evidence Scores
Description: Terminal inflated portion of the axon of a glutamatergic neuron, containing the specialized apparatus necessary to release neurotransmitters that will induce the contraction of muscle. The axon terminus is considered to be the whole region of thickening and the terminal bouton is a specialized region of it. (Gene Ontology, GO_0061174)
Set type: cellular component
Association: protein-cellular component associations from automated text-mining of biomedical literature
Measurement: association by text-mining

Genes (36):
- SST (somatostatin)
- SSR3 (signal sequence receptor subunit 3)
- SSR1 (signal sequence receptor subunit 1)
- SNED1 (sushi, nidogen and EGF like domains 1)
- NLGN2 (neuroligin 2)
- AGRN (agrin)
- PRSS12 (serine protease 12)
- SSR2 (signal sequence receptor subunit 2)
- IPO13 (importin 13)
- PPAN (peter pan homolog)
- CXCR6 (C-X-C motif chemokine receptor 6)
- LSR (lipolysis stimulated lipoprotein receptor)
- SRR (serine racemase)
- CXCL16 (C-X-C motif chemokine ligand 16)
- KLK1 (kallikrein 1)
- DNASE2 (deoxyribonuclease 2, lysosomal)
- IGF1R (insulin like growth factor 1 receptor)
- LRBA (LPS responsive beige-like anchor protein)
- EXOC2 (exocyst complex component 2)
- KLKB1 (kallikrein B1)
- SIL1 (SIL1 nucleotide exchange factor)
- FBXL20 (F-box and leucine rich repeat protein 20)
- STOM (stomatin)
- VIP (vasoactive intestinal peptide)
- RHEB (Ras homolog, mTORC1 binding)
- CD7 (CD7 molecule)
- AMPH (amphiphysin)
- RALA (RAS like proto-oncogene A)
- GPI (glucose-6-phosphate isomerase)
- OLR1 (oxidized low density lipoprotein receptor 1)
- NPS (neuropeptide S)
- SMUG1 (single-strand-selective monofunctional uracil-DNA glycosylase 1)
- PGR (progesterone receptor)
- MKI67 (marker of proliferation Ki-67)
- CALCA (calcitonin related polypeptide alpha)
- SDC2 (syndecan 2)
